Organism: Rattus norvegicus
Source: Rat Genome Database disease ontology annotations
Evidence codes: ISO sequence orthology

Genes annotated directly (1):
- Naxd (NAD(P)HX dehydratase): ISO from OMIM; ISO from ClinVar PMID:25741868

Disease: Early-Onset Progressive Encephalopathy with Brain Edema and/or Leukoencephalopathy 2
An autosomal recessive severe neurometabolic disorder characterized by rapidly progressive neurologic deterioration that is usually associated with a febrile illness. (OMIM)
Identifier: DOID:9001541
Synonyms: NAD(P)HX DEHYDRATASE DEFICIENCY; NAXD-RELATED CONDITION; PEBEL2
Parent terms: is a Early-Onset Progressive Encephalopathy with Brain Edema and/or Leukoencephalopathy
